Organism: Mus musculus
Source: MSigDB 2026.2.Mm, tumour phenotype ontology

Members (45):
Apc, Atp2a2, Atp2c1, Aurkb, Bap1, Cd34, Cdk11b, Cdkn1a, Cdkn2a, Chuk, Cyld, Eaf2, Egr1, Ercc2, Errfi1, Grm1, Gstp1, Gstp2, Kras, Krt14, Krt9, Mapkapk5, Mlh1, Msh2, Msh6,
Ndrg2, Nqo1, Nqo2, Paqr3, Plcd1, Pold1, Polh, Ppard, Prkca, Prkch, Ptch1, Rint1, Rnf8, Sfn, Tnfrsf1a, Tnfrsf1b, Tnk1, Tom1l2, Trp53, Xpa

Gene list: MPT_INCREASED_SKIN_TUMOR_INCIDENCE
greater than the expected number of neoplasms in the skin tissue usually in the form of a distinct mass, in a specific population in a given time period
Exact source: MP:0010300
